# clobetasol propionate

Organism: Homo sapiens
Source: DrugCentral

Targets (4):
- ABCB11 (ATP binding cassette subfamily B member 11): pIC50 5.07; transporter
- ANXA1 (annexin A1): cytosolic other
- CYP3A5 (cytochrome P450 family 3 subfamily A member 5): pIC50 7.68; enzyme
- NR3C1 (nuclear receptor subfamily 3 group C member 1): agonist; mechanism of action; pKi 9.179; nuclear hormone receptor
